Disease: Polyarthralgia
Species: Homo sapiens
Database: DisGeNET, all sources
UMLS: C0162296
Class: Disease or Syndrome

Score 0.3 or more (2):
CSF3, MVK

Score below 0.1, mostly text-mined (5):
CD14 MIF MYH2 SIGLEC9 MIR155
